# hsa-miR-3689e

Organism: Homo sapiens
Source: Harmonizome dataset TargetScan Predicted Nonconserved microRNA Targets
Set type: microRNA
Association: target gene-microRNA associations predicted using nonconserved miRNA seed sequences
Measurement: association by computational motif search

Genes (254):
BTBD8, NDUFB6, NCKAP5, UBE2V2, DNAJC25, HGC6.3, SCYL3, ASCL3, ARMC10, AOX1, RAD17, MYO7A, NETO1, ITM2B, SP4, NDUFAF5, SECISBP2L, DNASE2B, ZIC1, PRKACB, PRR27, CRLF3, PTCHD4, ITPRID2, EXOC5,
RTL3, LOC730159, ERO1A, RPL31, TENT5D, AOC2, PPP1R21, CDH9, DCAF17, TCEAL8, TLR7, HSPA13, SIGLEC5, DTNA, PTPRC, PSMF1, PHTF2, RNF168, RBM41, HYDIN, AKR1B15, TMEM8B, TSHR, TMEM150C, TRIM55,
RFC5, ATL1, EMC2, XRN1, ZNF215, AKR1B10, PRMT2, HPS3, TRIM5, ZNF185, KLHL36, ARSJ, KIAA0319, CTCFL, RGL2, NUBPL, KCMF1, CABS1, GLRB, PPP1R9A, DSC3, COCH, GCNT1, HYLS1, YIPF5,
ROCK1, TRIP13, ZNF519, NANOS1, ZNF382, AREG, SIK3, ADGRL4, MYH11, CENPF, AGK, E2F6, ZDHHC15, GORAB, CYP3A4, PCBD1, LRFN5, TROAP, HNRNPA0, THAP9, DCP2, EFHC2, COA5, ANKRD12, BNIP3,
TMA16, SOX1, SH3GL3, CD163L1, COL4A4, KMO, MUC17, TSBP1, GDAP1, ANKRD50, GINS3, PROS1, SLCO1C1, ZNF528, RUFY3, STATH, AMDHD1, RSU1, ANGPTL3, AZIN1, ZNF649, UTP14C, ZNF695, DELE1, COL17A1,
FOXL2NB, AQP4, ATXN7, RAD54B, ARL13A, BRIX1, CFTR, MOCS3, COQ10B, SPATA12, TGFA, ZNF813, TBC1D2B, OTOGL, SLC9D1, PLCB4, TMEM192, CELF2, RALA, DZIP3, FFAR4, SPTB, SCUBE3, ESCO2, NGEF,
RNF180, XRRA1, ZNF677, MMUT, LHFPL5, KLHL4, KRTAP1-1, PCDHA1, ZNF783, SIGMAR1, WFDC5, B3GNT5, DTWD1, L3HYPDH, LPCAT2, PLAC8, RPAIN, GALNT4, SMG7, WNT5A, VASH2, CUTC, PCLO, LONRF1, ALPK1,
HTRA4, OAS3, F2RL2, ZNF397, ZNF181, DSG2, REPS2, POC1B-GALNT4, AKAP9, MTHFD2L, GTF3C3, ABITRAM, MEGF10, PIGB, GMNC, ATP2A2, CHN1, ELK3, PHF20L1, NAIF1, ANK3, RASSF6, CDC14A, RPUSD4, NIPBL,
AP4E1, BDP1, UGDH, PPM1A, HUNK, ATP6V1G1, URGCP, SLC43A3, CARD8, TSPYL1, ZNF587B, SUZ12, PSMA8, HDAC9, DENND5B, CCNE2, SPINDOC, TCOF1, UBE4A, SLC17A5, SCO1, IL10RB, GPR85, ARMCX3, ALDH2,
FAM3C, GLRA2, OSBPL3, OSMR, NMUR1, PIWIL2, PDE4D, FCF1, NALCN, MICAL3, SLC66A1LP, GLYAT, DNM3, FCRL2, CCN4, BLOC1S6, ORC2, RBL1, A1CF, ADI1, NRG1, CLEC2D, SPAG1, TRHDE, TRNT1,
ARL5B, CYB5R4, LRATD2, SOX7

Link: http://www.targetscan.org/cgi-bin/targetscan/vert_70/targetscan.cgi?mirg=hsa-miR-3689e
